Organism: Caenorhabditis elegans
Source: WormEnrichr library GO Molecular Function AutoRIF
Set type: genes linked to the term through PubMed papers that mention both

Genes (17):
- fem-3 (Sex-determination protein fem-3)
- atl-1 (Serine/threonine-protein kinase ATR;non-specific serine/threonine protein kinase)
- lin-28 (Protein lin-28)
- daf-2 (Insulin-like receptor subunit beta;Protein kinase domain-containing protein;receptor protein-tyrosine kinase)
- wrn-1 (ATP-dependent helicase wrn-1)
- lin-14 (Protein lin-14)
- ceh-32 (Homeobox protein ceh-32)
- gmn-1 (Geminin homolog)
- cku-70 (Ku domain-containing protein)
- him-6 (RecQ-like DNA helicase blm-1)
- daf-16 (Forkhead box protein O)
- chk-1 (Serine/threonine-protein kinase chk-1)
- somi-1 (Zinc finger protein somi-1)
- him-18 (SAP domain-containing protein)
- let-60 (Ras protein let-60)
- rcq-5 (ATP-dependent DNA helicase)
- mog-1 (putative pre-mRNA-splicing factor ATP-dependent RNA helicase mog-1)

Set: 5'-3' DNA helicase activity (GO:0043139)
